microRNA set: regulation of cardiac muscle cell contraction (GO:0086004)
Species: Homo sapiens
Database: miEAA, GO Annotations indirect mature

microRNAs (90):
- hsa-let-7a-3p
- hsa-let-7b-3p
- hsa-let-7f-1-3p
- hsa-let-7f-2-3p
- hsa-miR-1-3p
- hsa-miR-103a-3p
- hsa-miR-1185-1-3p
- hsa-miR-1185-2-3p
- hsa-miR-122-5p
- hsa-miR-1236-3p
- hsa-miR-1324
- hsa-miR-139-5p
- hsa-miR-142-5p
- hsa-miR-15a-5p
- hsa-miR-15b-5p
- hsa-miR-16-5p
- hsa-miR-18a-5p
- hsa-miR-18b-5p
- hsa-miR-192-5p
- hsa-miR-195-5p
- hsa-miR-199a-5p
- hsa-miR-19b-3p
- hsa-miR-2276-5p
- hsa-miR-26a-5p
- hsa-miR-26b-5p
- hsa-miR-302f
- hsa-miR-31-3p
- hsa-miR-3120-3p
- hsa-miR-3136-5p
- hsa-miR-3148
- hsa-miR-3171
- hsa-miR-3183
- hsa-miR-330-5p
- hsa-miR-335-5p
- hsa-miR-340-5p
- hsa-miR-34a-3p
- hsa-miR-3611
- hsa-miR-3646
- hsa-miR-374a-5p
- hsa-miR-424-3p
- hsa-miR-424-5p
- hsa-miR-4266
- hsa-miR-4282
- hsa-miR-4325
- hsa-miR-4422
- hsa-miR-4439
- hsa-miR-4457
- hsa-miR-4469
- hsa-miR-4502
- hsa-miR-4513
- hsa-miR-4667-3p
- hsa-miR-4668-5p
- hsa-miR-4682
- hsa-miR-4723-3p
- hsa-miR-4735-3p
- hsa-miR-4760-3p
- hsa-miR-4789-5p
- hsa-miR-489-3p
- hsa-miR-497-5p
- hsa-miR-5193
- hsa-miR-5195-5p
- hsa-miR-548ac
- hsa-miR-548bb-3p
- hsa-miR-548d-3p
- hsa-miR-548h-3p
- hsa-miR-548z
- hsa-miR-5580-3p
- hsa-miR-5590-3p
- hsa-miR-6080
- hsa-miR-642a-3p
- hsa-miR-642a-5p
- hsa-miR-642b-3p
- hsa-miR-647
- hsa-miR-6515-3p
- hsa-miR-6749-3p
- hsa-miR-6769b-3p
- hsa-miR-6780a-3p
- hsa-miR-6783-5p
- hsa-miR-6835-3p
- hsa-miR-6838-5p
- hsa-miR-6855-3p
- hsa-miR-6857-3p
- hsa-miR-6881-3p
- hsa-miR-6887-3p
- hsa-miR-6888-5p
- hsa-miR-7-5p
- hsa-miR-7111-3p
- hsa-miR-7158-3p
- hsa-miR-877-3p
- hsa-miR-98-3p
